Relations of Homo sapiens CDK2 in curated interaction databases, through Pathway Commons (part 1 of 2)

CDK2 interacts with AARS1 (BioGRID) [PMID 21319273]; ABLIM1 (IntAct/BioGRID) [PMID 26496610]; ACKR4 (IntAct/BioGRID) [PMID 21988832]; ACOT13 (BioGRID) [PMID 21319273]; ACOT7 (BioGRID) [PMID 21319273]; ACP1 (BioGRID) [PMID 21319273]; ACTA1 (BioGRID) [PMID 21319273]; ACTB (BioGRID) [PMID 21319273]; ACTG1 (IntAct/BioGRID) [PMID 26496610]; ACTL6A (BioGRID) [PMID 21699904]; ACTN1 (BioGRID) [PMID 21319273]; AFAP1 (IntAct/BioGRID) [PMID 26496610]; AHCY (BioGRID) [PMID 21319273]; AHNAK (BioGRID) [PMID 21319273]; AKR7A2 (IntAct/BioGRID) [PMID 26496610]; ALDH18A1 (BioGRID) [PMID 21319273]; ALDOA (BioGRID) [PMID 21319273, 26344197]; ALDOC (BioGRID) [PMID 26344197]; ALYREF (BioGRID) [PMID 25852190]; ANG (IntAct) [PMID 28777577]; ANKRD39 (BioGRID) [PMID 33961781]; ANXA1 (BioGRID) [PMID 21319273]; ANXA2 (BioGRID) [PMID 21319273]; ANXA5 (BioGRID) [PMID 21319273]; AP1B1 (BioGRID) [PMID 21319273].
CDK2 interacts with APOD (BioGRID) [PMID 21319273]; APOO (BioGRID) [PMID 21319273]; ARF1 (BioGRID) [PMID 21319273]; ARF4 (BioGRID) [PMID 21319273]; ARF6 (BioGRID) [PMID 26344197]; ARGLU1 (BioGRID) [PMID 21319273]; ARHGDIA (BioGRID) [PMID 21319273]; ARID4A (BioGRID) [PMID 21148318]; ARPC1B (IntAct/BioGRID) [PMID 26496610]; ARPC2 (BioGRID) [PMID 21319273]; ARPC5L (IntAct/BioGRID) [PMID 26496610]; ASCL1 (BioGRID) [PMID 33961781]; ASNS (BioGRID) [PMID 21319273]; ASTE1 (IntAct/BioGRID) [PMID 26496610]; ATF1 (BioGRID) [PMID 21319273]; ATIC (IntAct/BioGRID) [PMID 17353931, 21319273]; ATP1A1 (BioGRID) [PMID 21319273]; ATP2A3 (BioGRID) [PMID 21319273]; ATP5F1A (BioGRID) [PMID 21319273]; ATP5F1B (BioGRID) [PMID 21319273]; ATP5F1D (BioGRID) [PMID 21319273]; ATP5MG (BioGRID) [PMID 21319273]; ATP5PB (BioGRID) [PMID 21319273]; ATP5PO (BioGRID) [PMID 21319273]; ATXN1 (IntAct/BioGRID) [PMID 25959826].
CDK2 interacts with AURKA (IntAct/DIP) [PMID 24358021]; AURKAIP1 (BioGRID) [PMID 21319273]; AZGP1 (BioGRID) [PMID 21319273]; BARD1 (BioGRID) [PMID 15665273]; BCCIP (BioGRID/HPRD) [PMID 10878006]; BCL11B (BioGRID) [PMID 33961781]; BCL2 (BIND/BioGRID/HPRD) [PMID 15619620]; BCLAF1 (BioGRID) [PMID 26496610]; BIRC3 (BioGRID) [PMID 30948266]; BIRC5 (BioGRID) [PMID 11069302]; BLTP3B (IntAct/BioGRID) [PMID 26496610]; BMI1 (IntAct/BioGRID) [PMID 34316702]; BMP2K (IntAct/BioGRID) [PMID 26496610]; BRCA1 (BIND/BioGRID/HPRD) [PMID 8764100, 9244350, 10373534, 31270457]; BRCA2 (BioGRID/HPRD) [PMID 15800615, 15800651, 24835992, 26387543]; BRD4 (BioGRID) [PMID 32416067]; BTBD2 (BioGRID) [PMID 21988832]; BUB1 (IntAct/BioGRID) [PMID 26496610]; BZW1 (BioGRID) [PMID 21319273]; C2CD5 (IntAct/BioGRID) [PMID 26186194, 28514442, 33961781]; CAD (BioGRID) [PMID 21319273]; CALR (BioGRID) [PMID 21319273]; CAND1 (BioGRID) [PMID 21319273]; CAPRIN1 (BioGRID) [PMID 25852190]; CAPZB (BioGRID) [PMID 21319273].
CDK2 interacts with CASP3 (BioGRID) [PMID 21319273]; CASP4 (IntAct/BioGRID) [PMID 17353931]; CBS (BioGRID) [PMID 21319273]; CBY2 (IntAct/BioGRID) [PMID 27107012]; CCN3 (BioGRID) [PMID 15647383]; CCNA1 (BIND/IntAct/BioGRID/HPRD) [PMID 7799941, 7969176, 8397206, 8463339, 8565853, 9041194 and 20 more]; CCNA2 (BIND/IntAct/DIP/BioGRID/HPRD) [PMID 7553852, 7630397, 7969176, 8397207, 8463339, 8475101 and 63 more]; CCNB1 (IntAct/BioGRID) [PMID 7799941, 9891079, 10995390, 18471975, 20733051, 23455922 and 8 more]; CCNB2 (BIND/IntAct/DIP/BioGRID/HPRD) [PMID 15232106, 23455922, 24358021, 26186194, 28514442, 33961781]; CCNB3 (BioGRID/HPRD) [PMID 8313904, 12185076]; CCND1 (IntAct/DIP/BioGRID/HPRD) [PMID 8101826, 8479754, 8647086, 9178893, 9840943, 10542199 and 10 more]; CCND2 (IntAct/BioGRID) [PMID 9178893, 9840943, 26186194, 28514442, 33854235, 33961781]; CCND3 (IntAct/BioGRID) [PMID 9716181, 16782892, 26186194, 26496610, 28514442, 33854235 and 4 more]; CCNE1 (BIND/IntAct/DIP/BioGRID/HPRD) [PMID 1388288, 7799941, 8560263, 8647086, 8662825, 8756624 and 71 more]; CCNE2 (BIND/IntAct/DIP/BioGRID/HPRD) [PMID 9840927, 9840943, 9858585, 15232106, 23455922, 23602568 and 7 more]; CCNF (BioGRID) [PMID 33729478]; CCNG1 (BioGRID) [PMID 18632610]; CCNH (IntAct/BioGRID/HPRD) [PMID 8521818, 8647086, 9464540, 9840943, 10393546, 11113184 and 5 more]; CCNI (BioGRID) [PMID 36736316]; CCNJ (IntAct/BioGRID) [PMID 23455922, 33961781]; CCNJL (BioGRID) [PMID 36736316]; CCNO (BioGRID) [PMID 33961781]; CCP110 (BioGRID) [PMID 12361598]; CCT2 (BioGRID) [PMID 21319273]; CCT3 (BioGRID) [PMID 21319273].
CDK2 interacts with CCT4 (BioGRID) [PMID 21319273]; CCT5 (BioGRID) [PMID 21319273]; CCT6A (BioGRID) [PMID 21319273]; CCT7 (BioGRID) [PMID 21319273]; CCT8 (BioGRID) [PMID 21319273]; CD6 (BioGRID) [PMID 33961781]; CDC20 (IntAct/BioGRID) [PMID 23455922, 25852190, 26811472, 28514442, 33961781, 36736316]; CDC25A (BioGRID/HPRD) [PMID 8617791, 16191191, 27432908, 28675297, 30468767]; CDC25B (IntAct/BioGRID) [PMID 7644510, 9840943, 16191191]; CDC25C (BioGRID) [PMID 8475101, 16191191, 23567337]; CDC37 (BioGRID/HPRD) [PMID 9150368, 16156789]; CDC45 (BioGRID) [PMID 15753125]; CDC5L (BioGRID/HPRD) [PMID 10827081]; CDC6 (BIND/BioGRID/HPRD) [PMID 9566895, 9889196, 10339564, 15619620]; CDC7 (BioGRID) [PMID 10846177, 17927916]; CDK1 (IntAct/DIP/BioGRID) [PMID 21319273, 24358021, 25218637, 28514442, 35831314]; CDK13 (IntAct/BioGRID) [PMID 23602568, 26496610]; CDK15 (IntAct/BioGRID) [PMID 17353931]; CDK16 (IntAct/BioGRID) [PMID 26496610, 33961781]; CDK20 (BioGRID/HPRD) [PMID 14597612]; CDK2AP1 (BioGRID/HPRD) [PMID 10938106]; CDK3 (IntAct/BioGRID) [PMID 23455922, 26186194, 28514442, 33961781]; CDK4 (BioGRID) [PMID 35831314]; CDK5 (BioGRID) [PMID 33961781]; CDK5R1 (IntAct/BioGRID) [PMID 22654103, 26186194, 28514442, 33961781].
CDK2 interacts with CDK6 (IntAct/BioGRID) [PMID 10934208, 25241761, 35831314]; CDK7 (BIND/IntAct/DIP/BioGRID/HPRD) [PMID 7629134, 8521818, 8647086, 8692842, 10393546, 11113184 and 7 more]; CDKAL1 (BioGRID) [PMID 33961781]; CDKN1A (BIND/IntAct/DIP/BioGRID/HPRD) [PMID 7777546, 7780738, 8101826, 8242751, 8622677, 8641969 and 63 more]; CDKN1B (BIND/IntAct/DIP/BioGRID/HPRD) [PMID 8684460, 8978686, 9192873, 9218599, 9311993, 9380407 and 60 more]; CDKN1C (IntAct/BioGRID) [PMID 23455922, 23602568, 25852190, 26186194, 26496610, 28514442 and 1 more]; CDKN3 (BIND/IntAct/DIP/BioGRID/HPRD) [PMID 8127873, 8242750, 8242751, 9840943, 11463386, 11781350 and 7 more]; CDT1 (IntAct/BioGRID/HPRD) [PMID 14993212, 15004027, 15855168, 23455922, 26496610, 31160578]; CDX2 (BioGRID/HPRD) [PMID 16027724]; CEBPA (BioGRID/HPRD) [PMID 10082561, 11684017, 15107404, 34002296]; CEBPG (BioGRID) [PMID 12757710]; CFL1 (BioGRID) [PMID 21319273]; CFTR (IntAct) [PMID 36012204]; CHAF1A (IntAct/BioGRID/HPRD) [PMID 16826239]; CHAF1B (HPRD) [PMID 10938080]; CINP (BioGRID) [PMID 21628470]; CITED1 (BioGRID) [PMID 33961781]; CKB (BioGRID) [PMID 21319273]; CKS1B (BIND/IntAct/DIP/BioGRID/HPRD) [PMID 7809159, 8601310, 9840943, 15772084, 16209941, 16979657 and 14 more]; CKS2 (IntAct/BioGRID) [PMID 19786724, 23455922, 25852190, 26186194, 26496610, 28514442 and 1 more]; CLIC1 (BioGRID) [PMID 21319273]; CLIC4 (BioGRID) [PMID 21319273]; CLTA (IntAct/BioGRID) [PMID 26496610]; CLTC (IntAct/BioGRID) [PMID 21319273, 26496610]; CNBP (BioGRID) [PMID 25852190].
CDK2 interacts with CNKSR2 (IntAct) [PMID 17353931]; CNOT7 (BioGRID/HPRD) [PMID 10602502]; CNTROB (IntAct/BioGRID) [PMID 26496610]; COG7 (BioGRID) [PMID 21319273]; COIL (HPRD) [PMID 11102515]; COPA (BioGRID) [PMID 21319273]; COPB1 (BioGRID) [PMID 21319273]; COPS5 (IntAct/BioGRID) [PMID 21145461, 23926101]; COPS6 (IntAct/BioGRID) [PMID 21145461]; COQ6 (BioGRID) [PMID 21319273]; CORO1C (IntAct/BioGRID) [PMID 26496610]; CRABP1 (BioGRID) [PMID 21319273]; CRABP2 (BioGRID) [PMID 21319273]; CREBBP (IntAct/BioGRID) [PMID 23455922, 23602568, 26186194, 28514442, 33961781]; CSE1L (BioGRID) [PMID 21319273]; CSNK2A1 (BioGRID) [PMID 35271311]; CSNK2A2 (BioGRID) [PMID 35271311]; CSTA (BioGRID) [PMID 21319273]; CTNNB1 (BioGRID) [PMID 14985333]; CTPS1 (BioGRID) [PMID 21319273]; CTSA (BioGRID) [PMID 26186194]; CUL1 (IntAct/BioGRID) [PMID 9636170, 16209941, 21145461, 26186194, 28514442, 35831314]; CUL4B (BioGRID) [PMID 21319273]; CYB5R3 (BioGRID) [PMID 21319273]; CYCS (BioGRID) [PMID 21319273, 33961781].
CDK2 interacts with CYP21A2 (BIND) [PMID 8560263, 8662825, 9632134, 15469821, 15660127, 15735718 and 1 more]; CYP2S1 (BioGRID) [PMID 21319273]; DAD1 (BioGRID) [PMID 21319273]; DAPK3 (IntAct/BioGRID) [PMID 26496610]; DBF4 (BioGRID) [PMID 10846177]; DBN1 (IntAct/BioGRID) [PMID 26496610]; DCAF11 (BioGRID) [PMID 28446751]; DCAF7 (IntAct) [PMID 35016035]; DCD (BioGRID) [PMID 21319273]; DDX1 (BioGRID) [PMID 21319273]; DDX17 (IntAct/DIP/BioGRID) [PMID 21319273, 24358021]; DDX21 (BioGRID) [PMID 21319273]; DDX39B (BioGRID) [PMID 21319273]; DDX3X (BioGRID) [PMID 21319273]; DDX5 (BioGRID) [PMID 25852190]; DEK (BioGRID) [PMID 21319273]; DHRS1 (BioGRID) [PMID 21319273]; DHX15 (BioGRID) [PMID 21319273]; DHX9 (BioGRID) [PMID 21319273]; DNMT1 (IntAct/BioGRID) [PMID 26496610]; DOCK7 (IntAct/BioGRID) [PMID 26496610]; DPYSL2 (BioGRID) [PMID 21319273]; DPYSL3 (BioGRID) [PMID 21319273]; DSC1 (BioGRID) [PMID 21319273]; DSG1 (BioGRID) [PMID 21319273].
CDK2 interacts with DSP (BioGRID) [PMID 21319273]; DST (BioGRID) [PMID 25852190]; DSTN (BioGRID) [PMID 21319273]; DTL (BioGRID) [PMID 29424068]; DYNC1H1 (BioGRID) [PMID 21319273]; DYRK1B (IntAct/BioGRID) [PMID 32707033]; E2F1 (BioGRID/HPRD) [PMID 1530885, 7969176, 8458319, 9199321, 11245432]; E2F3 (HPRD) [PMID 9199321]; E2F4 (IntAct/BioGRID/HPRD) [PMID 10082561, 12096339, 25852190, 33961781, 35253629]; E2F5 (BioGRID) [PMID 33961781]; EEF1A1 (BioGRID) [PMID 21319273]; EEF1D (BioGRID) [PMID 21319273]; EEF1G (BioGRID) [PMID 21319273]; EEF2 (BioGRID) [PMID 21319273]; EFTUD2 (BioGRID) [PMID 28515276]; EGLN2 (BioGRID) [PMID 26644182]; EGLN3 (BioGRID) [PMID 26972000]; EIF2S3 (BioGRID) [PMID 21319273]; EIF3A (BioGRID) [PMID 21319273]; EIF3C (BioGRID) [PMID 21319273]; EIF3E (BioGRID) [PMID 21319273]; EIF3H (BioGRID) [PMID 21319273]; EIF3I (BioGRID) [PMID 21319273]; EIF4A1 (BioGRID) [PMID 21319273]; EIF4A3 (BioGRID) [PMID 21319273].
CDK2 interacts with EIF5A2 (BioGRID) [PMID 21319273]; EIPR1 (IntAct) [PMID 17353931]; ELAVL2 (BioGRID) [PMID 21319273]; ENO1 (BioGRID) [PMID 21319273]; ENO2 (BioGRID) [PMID 21319273]; EP300 (IntAct/BioGRID/HPRD) [PMID 10330164, 23455922, 26186194, 28514442, 33961781]; EPB41 (IntAct/BioGRID) [PMID 17353931]; EPRS1 (BioGRID) [PMID 21319273]; ERH (BioGRID) [PMID 21319273]; ESR1 (BioGRID/HPRD) [PMID 17911387, 23770852]; ESYT1 (BioGRID) [PMID 21319273]; EXO1 (BioGRID) [PMID 24705021]; EZH2 (BioGRID) [PMID 20935635, 36517590]; FABP5 (IntAct) [PMID 17353931]; FAM133B (BioGRID) [PMID 25852190]; FASN (BioGRID) [PMID 21319273]; FBL (IntAct/BioGRID) [PMID 17353931]; FBXW7 (IntAct/BioGRID) [PMID 23082202]; FEN1 (BioGRID/HPRD) [PMID 12853968]; FGFR1 (IntAct/BioGRID) [PMID 35384245]; FGFR3 (IntAct) [PMID 32814053]; FH (BioGRID) [PMID 21319273]; FKBP4 (BioGRID) [PMID 21319273]; FLG2 (BioGRID) [PMID 21319273]; FLII (IntAct/BioGRID) [PMID 26496610].
CDK2 interacts with FLNA (BioGRID) [PMID 21319273]; FLNB (BioGRID) [PMID 21319273]; FLNC (BioGRID) [PMID 21319273]; FOXM1 (BioGRID/HPRD) [PMID 15024056, 16504183]; FSCN1 (BioGRID) [PMID 21319273]; FUBP1 (BioGRID) [PMID 21319273]; FUS (BioGRID) [PMID 21319273]; FZR1 (IntAct/BioGRID/HPRD) [PMID 11340163, 12560341, 23670162, 23972993, 26083744, 28514442 and 2 more]; G3BP2 (BioGRID) [PMID 21319273]; GANAB (BioGRID) [PMID 21319273]; GAPDH (BioGRID) [PMID 21319273]; GARS1 (BioGRID) [PMID 21319273]; GATA2 (BioGRID) [PMID 17255359]; GATA3 (BioGRID) [PMID 24820417]; GCN1 (BioGRID) [PMID 21319273]; GDI1 (BioGRID) [PMID 21319273]; GLB1 (IntAct/BioGRID) [PMID 28514442]; GLG1 (BioGRID) [PMID 21319273]; GMNN (IntAct/BioGRID) [PMID 23455922, 26186194, 28514442, 33961781]; GNB2 (BioGRID) [PMID 21319273]; GOLGA2 (IntAct/BioGRID) [PMID 23455922, 23602568, 25852190, 26186194, 33961781]; GORASP1 (IntAct/BioGRID) [PMID 26186194, 28514442, 33961781]; GOT2 (IntAct/BioGRID) [PMID 17353931, 21319273]; GPI (BioGRID) [PMID 21319273]; GRIN2C (IntAct) [PMID 32814053].
CDK2 interacts with GRN (BioGRID) [PMID 21319273]; GSN (IntAct/BioGRID) [PMID 26496610, 32814053]; GSTK1 (IntAct) [PMID 17353931]; GSTP1 (BioGRID) [PMID 21319273]; GTF2I (BioGRID) [PMID 21319273]; H1-0 (IntAct/DIP/BioGRID) [PMID 12383116, 12800980, 12949733, 12970441, 15147269, 16365885 and 5 more]; H1-1 (BioGRID) [PMID 7629134, 8393783, 8397206, 8397207, 8606778, 8641969 and 44 more]; H1-3 (BioGRID) [PMID 18850315]; H1-5 (BIND/BioGRID/HPRD) [PMID 7629134, 11259605, 11980914, 14612406, 14681231, 14701826 and 10 more]; H2AC12 (BioGRID) [PMID 21319273]; H2AC4 (BioGRID) [PMID 22539978]; H2AC8 (BioGRID) [PMID 22539978]; H2BC21 (BioGRID) [PMID 21319273]; H2BC3 (BioGRID) [PMID 22539978]; H4C1 (BioGRID) [PMID 21840486]; H4C11 (BioGRID) [PMID 21840486]; H4C12 (BioGRID) [PMID 21840486]; H4C13 (BioGRID) [PMID 21840486]; H4C14 (BioGRID) [PMID 21840486]; H4C15 (BioGRID) [PMID 21840486]; H4C16 (BioGRID) [PMID 21840486]; H4C2 (BioGRID) [PMID 21840486]; H4C3 (BioGRID) [PMID 21840486]; H4C4 (BioGRID) [PMID 21840486]; H4C5 (BioGRID) [PMID 21840486].
CDK2 interacts with H4C6 (BioGRID) [PMID 21840486]; H4C8 (BioGRID) [PMID 21840486]; H4C9 (BioGRID) [PMID 21840486]; HACD3 (IntAct) [PMID 30300385]; HADHA (BioGRID) [PMID 21319273]; HADHB (BioGRID) [PMID 21319273]; HBB (BioGRID) [PMID 21319273]; HCFC1 (BioGRID) [PMID 21319273]; HDLBP (BioGRID) [PMID 21319273]; HEXIM1 (BioGRID) [PMID 29845934]; HIF1A (BioGRID) [PMID 25071185]; HIF1AN (BioGRID) [PMID 26972000]; HIRA (HPRD) [PMID 11238922]; HK1 (BioGRID) [PMID 21319273]; HLA-A (IntAct/BioGRID) [PMID 34591642, 36736316]; HMGA1 (BioGRID) [PMID 21319273]; HMGB1 (BioGRID) [PMID 21319273]; HMGB2 (IntAct/BioGRID) [PMID 21319273, 26496610, 36736316]; HMGN2 (BioGRID) [PMID 21319273]; HNF4A (BIND) [PMID 14988562]; HNRNPA1 (BioGRID) [PMID 21319273]; HNRNPC (BioGRID) [PMID 21319273]; HNRNPD (IntAct/DIP/BioGRID) [PMID 21319273, 24358021]; HNRNPF (BioGRID) [PMID 21319273]; HNRNPK (BioGRID) [PMID 21319273].
CDK2 interacts with HNRNPM (BioGRID) [PMID 21319273]; HNRNPU (BioGRID) [PMID 21319273]; HRAS (IntAct) [PMID 32814053]; HRNR (BioGRID) [PMID 21319273]; HSP90AA1 (IntAct/BioGRID) [PMID 21319273, 23455922]; HSP90AB1 (IntAct/BioGRID) [PMID 21319273, 23455922]; HSP90B1 (BioGRID) [PMID 21319273]; HSPA1A (BioGRID) [PMID 32687490]; HSPA1B (BioGRID) [PMID 32687490]; HSPA4 (BioGRID) [PMID 21319273]; HSPA5 (BioGRID) [PMID 21319273]; HSPA7 (BioGRID) [PMID 32687490]; HSPA8 (BioGRID) [PMID 21319273]; HSPA9 (BioGRID) [PMID 21319273]; HSPD1 (IntAct/BioGRID) [PMID 21319273, 26496610]; HSPE1 (BioGRID) [PMID 21319273]; HYOU1 (BioGRID) [PMID 21319273]; IARS1 (BioGRID) [PMID 21319273]; ID2 (BioGRID/HPRD) [PMID 9029153, 9372912]; ID3 (BioGRID/HPRD) [PMID 9372912]; IDH1 (BioGRID) [PMID 21319273]; IDH2 (BioGRID) [PMID 21319273]; IFITM2 (BioGRID) [PMID 21319273]; IGF2BP3 (BioGRID) [PMID 21319273]; IKBKG (IntAct/BioGRID) [PMID 20098747].
CDK2 interacts with IL15RA (IntAct/BioGRID) [PMID 21988832]; ILF2 (BioGRID) [PMID 21319273]; ILF3 (BioGRID) [PMID 21319273]; IMPDH2 (IntAct/BioGRID) [PMID 21319273, 23602568]; INCA1 (BioGRID/HPRD) [PMID 15159402]; ING5 (BioGRID) [PMID 25860957]; IPO7 (BioGRID) [PMID 21319273]; IQGAP1 (BioGRID) [PMID 21319273, 25928398]; JUP (BioGRID) [PMID 21319273]; KAT2A (BioGRID) [PMID 19773423]; KAT2B (BioGRID) [PMID 19773423]; KATNAL1 (IntAct) [PMID 26929214]; KATNAL2 (IntAct) [PMID 26929214]; KHSRP (BioGRID) [PMID 21319273]; KIF26B (BioGRID) [PMID 22768111]; KLF10 (BioGRID) [PMID 25728284]; KMT2E (BioGRID) [PMID 26678539]; KPNA2 (BioGRID) [PMID 21319273]; KPNB1 (BioGRID) [PMID 21319273]; KPRP (BioGRID) [PMID 21319273]; L3HYPDH (BioGRID) [PMID 33961781]; LARP7 (BioGRID) [PMID 29845934]; LARS1 (BioGRID) [PMID 21319273]; LATS1 (IntAct/DIP/BioGRID) [PMID 25218637]; LATS2 (BioGRID) [PMID 15147269].
CDK2 interacts with LDHA (BioGRID) [PMID 21319273]; LDHB (BioGRID) [PMID 21319273]; LGALS7 (BioGRID) [PMID 21319273]; LGALS7B (BioGRID) [PMID 21319273]; LIG1 (DIP/BioGRID) [PMID 10930425, 35831314]; LIMA1 (IntAct/BioGRID) [PMID 26496610]; LIMCH1 (IntAct/BioGRID) [PMID 26496610]; LIN37 (BioGRID) [PMID 25852190, 33961781]; LIN9 (BioGRID) [PMID 33961781]; LMBR1L (BioGRID) [PMID 31073040]; LMNA (BioGRID) [PMID 21319273]; LMO7 (IntAct/BioGRID) [PMID 26496610]; LNX2 (IntAct/BioGRID) [PMID 27107012]; LRPPRC (BioGRID) [PMID 21319273]; LRRFIP2 (IntAct/BioGRID) [PMID 26496610]; LRRK2 (IntAct) [PMID 24725412, 31046837]; LRWD1 (BioGRID) [PMID 31160578]; LUZP1 (IntAct/BioGRID) [PMID 26496610]; LYN (BioGRID/HPRD) [PMID 10432313]; LYZ (BioGRID) [PMID 21319273]; MAGOHB (BioGRID) [PMID 21319273]; MAPK15 (IntAct/BioGRID) [PMID 23455922, 25852190, 26186194, 28514442, 33961781]; MAPRE1 (BioGRID) [PMID 21319273]; MAPRE2 (IntAct/BioGRID) [PMID 21988832]; MAPT (BioGRID) [PMID 19014373, 35760815].
CDK2 interacts with MARCKS (BioGRID) [PMID 10359664]; MARCKSL1 (BioGRID) [PMID 21319273]; MATR3 (BioGRID) [PMID 21319273]; MCL1 (BioGRID) [PMID 27166195]; MCM2 (BioGRID) [PMID 16446360, 21319273]; MCM3 (BIND/IntAct/BioGRID/HPRD) [PMID 15232106, 21965652]; MCM4 (BioGRID/HPRD) [PMID 10748114, 16519687]; MCM6 (BioGRID) [PMID 21319273]; MCM7 (BioGRID) [PMID 21319273]; MDH2 (BioGRID) [PMID 21319273]; MFAP1 (BioGRID) [PMID 21319273]; MGMT (BioGRID) [PMID 16226712, 29510343]; MIDEAS (IntAct/BioGRID) [PMID 26496610]; MIF (BioGRID) [PMID 21319273]; MITF (BIND) [PMID 15607961]; MLST8 (BioGRID) [PMID 34741373]; MNAT1 (IntAct/BioGRID) [PMID 8521818, 23455922]; MNDA (HPRD) [PMID 16458891]; MPRIP (IntAct/BioGRID) [PMID 26496610]; MRE11 (BioGRID) [PMID 22231403]; MRPL27 (IntAct/BioGRID) [PMID 26496610]; MS4A3 (BioGRID/HPRD) [PMID 11781350]; MSH2 (BioGRID) [PMID 21319273]; MSN (IntAct/BioGRID) [PMID 17353931, 21319273]; MT-CO2 (BioGRID) [PMID 21319273].